Organism: Homo sapiens
Source: ChEA3 tissue library, fibroblast
Content: genes co-expressed with the factor in samples of this tissue

Co-expressed genes (300):
ZNF536 AP000357.4 TMEM273 RPS4XP3 AMMECR1L MUC5B ATG4A RP11-112J1.1 UBE2M RP11-34P1.1 TMEM233 RIMKLA PLA2G5 ANKFN1 A1CF ZNF605 GOLGA8G RP11-435I10.4 ADAM29 ALG3 TAF1 PLA2G10 GPAT3 CALCB MPPE1
FUT2BP HMGB1P8 USP3 CFAP74 INO80B PDE4C PAPOLB C1orf94 PAQR7 CNOT6 RPL15P2 RASD2 POLD4 RP11-133K1.1 BORCS7 WNT7B RP11-819M15.2 TARM1 INTS3 KCTD19 HAP1 C22orf39 SPOP KCNJ10 CABLES2
ZNF701 SMARCD3 RP11-15G8.1 GOSR2 ATG10 RUNDC1 CSF3R LUC7L CTD-2521M24.4 COX15 RP11-111H13.1 CLGN ERMN CYP3A43 TCEAL4 RP11-74C1.2 C1orf159 FBXL8 RP11-297L17.6 RP11-153I24.5 RP11-864N7.2 CTD-2528L19.3 PPHLN1 EIF1AXP1 FAH
GLIS1 CSAD VTI1A ISG20L2 FUT9 BICDL1 TTC22 RAB3IP PLD4 RP11-889L3.1 COX6A1P2 DND1 WBP4 CABP4 FPR1 SUN3 MT1F FBXO24 MRTO4 MYCBPAP SLITRK5 NDRG2 SFPQ TTC8 RHOXF2B
ERN2 RPS27A BCAS4 DNAAF4 RPL32P3 CCNB3P1 SNX20 LPP RP13-130D24.1 WFDC8 CSRP3 GPX2 UBXN11 PRAM1 ACSL6 USP6 MACC1 RUNDC3A FCN1 GTF2IP11 AC012454.4 XKR4 POLR3E KCNJ12 CEP41
LIMCH1 SCAND2P RPL10AP6 RNF39 PRKAG2 EOLA2 KRT42P GOT1 PDZD2 NIBAN3 LIPH ZNF26 MARVELD3 CATSPERG GPR82 CABP7 SLC18B1 CA5A NTPCR SCYL3 DNAH17 WTIP RP11-111M22.2 SLC13A5 TDRD12
MRPL47 C10orf67 RBM22P2 MRPS25 CCDC162P HNRNPA1P54 GREB1 POTEI FNBP1 PLA2G2C SLC43A2 SLC35E4 GDPGP1 RNF181 CCDC198 MIXL1 BNIP3P37 ISL1 DNASE1 RAB11FIP1 MBD3 PEAK3 LYRM4 PLEKHA3 PFAS
ZNF674 LINC03042 ZNF619 NOS1 NIP7 TFDP2 PLEKHA1 SMUG1 TERB1 FASTKD5 SLC26A8 CALCRL TRMT10B ZBED3 FAM216B SHOX TMEM145 ACOT7 MND1 CFAP97D1 AMN1 PPARA ASB18 YY2 TPRN
ITK PLD5 ZNF383 ZFYVE19 HRK HOMER2 FGF12 RPS6KA5 TPH1 OPA3 IPO5P1 RP11-252A24.2 ANKS1B AGMO PEX5L TNFSF13B DNMT3A SAP130 RPS6P20 RNF122 PALB2 HEPACAM PRRG3 AURKA BTN3A2
CYP4B1 RP11-12A20.7 LRRC28 ZNF397 KCNJ3 ZNF578 SLC2A4 MCF2L2 FSAF1 XIAP RP11-286N22.8 VAMP2 SFR1 EYA1 NTNG1 PLCE1 SYTL1 SPATA17 ZNF20 PPM1K KLHL6 KBTBD12 RP4-569D19.5 SCRG1 DLEC1
MMACHC STK4 BCL2L14 EIF1AX RPSAP48 ZNF620 FRMPD1 RSKR LLNLF-187D8.1 RP11-154D6.2 ZNF333 FAM227A RYR3 CTC-479C5.12 PDZD7 ZNF280B ARHGEF26 ZNG1C SAT2 CCDC122 AC010086.1 KCNN3 SREK1 GPM6A COX7C
MAP3K9 STK16 CCR4 C2orf92 LIN52 CEP63 CHST6 U2AF1L4 CREG2 RIC3 THAP5 CD28 DNAJC22 CCL22 RIOK3 ZNF785 RPL12P38 PLEKHG3 SLC26A4 PIGX FABP7 ATP6V0D1 ZNF268 LST1 RBPJ

Transcription factor: ZC3H8 (zinc finger CCCH-type containing 8)
